Escherichia phage alpha3: curated Gene Ontology annotations
Source: UniProt-GOA
Evidence codes: ISS sequence or structural similarity

host cell cytoplasm (cellular component, GO:0030430)
- J (DNA-binding protein J): located in, ISS
- B (Internal scaffolding protein B): located in, ISS
- D (External scaffolding protein D): located in, ISS
